Elevated expression in Ionocytes (cell type group)
Homo sapiens, Human Protein Atlas

Genes (130):
- ADARB2 (adenosine deaminase RNA specific B2 (inactive)): (cell type enhanced, 915.9 nCPM)
- ADGRF5 (adhesion G protein-coupled receptor F5): (cell type enhanced, 312.4 nCPM)
- ADRB1 (adrenoceptor beta 1): (cell type enhanced, 43.2 nCPM)
- AKT1S1 (AKT1 substrate 1): (cell type enhanced, 5.1 nCPM)
- ALK (ALK receptor tyrosine kinase): (cell type enhanced, 417.3 nCPM)
- ALKAL1 (ALK and LTK ligand 1): (cell type enhanced, 30.0 nCPM)
- AMACR (alpha-methylacyl-CoA racemase): (cell type enhanced, 15.2 nCPM)
- APELA (apelin receptor early endogenous ligand): (cell type enhanced, 10.2 nCPM)
- APOBEC3D (apolipoprotein B mRNA editing enzyme catalytic subunit 3D): (cell type enhanced, 2.5 nCPM)
- ARHGEF28 (Rho guanine nucleotide exchange factor 28): (cell type enhanced, 592.0 nCPM)
- ARSJ (arylsulfatase family member J): (cell type enhanced, 130.6 nCPM)
- ASCL3 (achaete-scute family bHLH transcription factor 3): (cell type enriched, 1560.8 nCPM)
- ASCL4 (achaete-scute family bHLH transcription factor 4): (cell type enhanced, 5.1 nCPM)
- ASIC2 (acid sensing ion channel subunit 2): (group enriched, 312.4 nCPM)
- ATP6V0A4 (ATPase H+ transporting V0 subunit a4): (cell type enhanced, 224.0 nCPM)
- ATP6V0B (ATPase H+ transporting V0 subunit b): (cell type enhanced, 1325.9 nCPM)
- ATP6V1A (ATPase H+ transporting V1 subunit A): (cell type enhanced, 612.2 nCPM)
- ATP6V1B1 (ATPase H+ transporting V1 subunit B1): (group enriched, 44.5 nCPM)
- ATP6V1C2 (ATPase H+ transporting V1 subunit C2): (cell type enhanced, 589.5 nCPM)
- ATP6V1G3 (ATPase H+ transporting V1 subunit G3): (cell type enhanced, 66.0 nCPM)
- ATP7A (ATPase copper transporting alpha): (cell type enhanced, 20.3 nCPM)
- B4GALNT2 (beta-1,4-N-acetyl-galactosaminyltransferase 2 (SID blood group)): (cell type enhanced, 109.7 nCPM)
- BSND (barttin CLCNK type accessory subunit beta): (cell type enhanced, 111.8 nCPM)
- C11orf16 (chromosome 11 open reading frame 16): (group enriched, 236.2 nCPM)
- CACNB3 (calcium voltage-gated channel auxiliary subunit beta 3): (cell type enhanced, 38.1 nCPM)
- CDH22 (cadherin 22): (cell type enhanced, 77.1 nCPM)
- CFTR (CF transmembrane conductance regulator): (group enriched, 1519.9 nCPM)
- CLCNKB (chloride voltage-gated channel Kb): (group enriched, 243.8 nCPM)
- CLDN25 (claudin 25): (cell type enriched, 55.9 nCPM)
- CLDN8 (claudin 8): (cell type enhanced, 108.9 nCPM)
- CLNK (cytokine dependent hematopoietic cell linker): (cell type enhanced, 1051.6 nCPM)
- CMTM8 (CKLF like MARVEL transmembrane domain containing 8): (cell type enhanced, 351.8 nCPM)
- COL21A1 (collagen type XXI alpha 1 chain): (cell type enhanced, 605.8 nCPM)
- CRACR2A (calcium release activated channel regulator 2A): (cell type enhanced, 382.5 nCPM)
- CYP26A1 (cytochrome P450 family 26 subfamily A member 1): (cell type enhanced, 53.3 nCPM)
- DEFB1 (defensin beta 1): (cell type enhanced, 2730.1 nCPM)
- DGKI (diacylglycerol kinase iota): (cell type enhanced, 4573.5 nCPM)
- DHCR7 (7-dehydrocholesterol reductase): (cell type enhanced, 121.9 nCPM)
- DMRT2 (doublesex and mab-3 related transcription factor 2): (group enriched, 144.8 nCPM)
- ENSG00000241489: (cell type enhanced, 1.1 nCPM)
- ENSG00000258881: (cell type enhanced, 40.9 nCPM)
- ESM1 (endothelial cell specific molecule 1): (cell type enhanced, 17.4 nCPM)
- EYA2 (EYA transcriptional coactivator and phosphatase 2): (cell type enhanced, 759.2 nCPM)
- FAM131C (family with sequence similarity 131 member C): (cell type enhanced, 68.6 nCPM)
- FAM13C (family with sequence similarity 13 member C): (cell type enhanced, 248.6 nCPM)
- FAM162B (family with sequence similarity 162 member B): (group enriched, 297.8 nCPM)
- FAM24B (family with sequence similarity 24 member B): (cell type enhanced, 45.7 nCPM)
- FAT3 (FAT atypical cadherin 3): (cell type enhanced, 431.4 nCPM)
- FGF16 (fibroblast growth factor 16): (cell type enhanced, 1.8 nCPM)
- FMO1 (flavin containing dimethylaniline monoxygenase 1): (cell type enhanced, 138.6 nCPM)
- FOXI1 (forkhead box I1): (group enriched, 190.7 nCPM)
- FOXI2 (forkhead box I2): (cell type enhanced, 22.1 nCPM)
- FUT2 (fucosyltransferase 2 (H blood group)): (cell type enhanced, 171.5 nCPM)
- FYB2 (FYN binding protein 2): (cell type enhanced, 561.4 nCPM)
- GABRB2 (gamma-aminobutyric acid type A receptor subunit beta2): (group enriched, 558.8 nCPM)
- GOLM1 (golgi membrane protein 1): (cell type enhanced, 607.1 nCPM)
- GPER1 (G protein-coupled estrogen receptor 1): (cell type enhanced, 35.6 nCPM)
- GPHB5 (glycoprotein hormone subunit beta 5): (cell type enhanced, 2.5 nCPM)
- GPR12 (G protein-coupled receptor 12): (cell type enhanced, 18.1 nCPM)
- GPRC6A (G protein-coupled receptor class C group 6 member A): (cell type enriched, 389.4 nCPM)
- HEPACAM2 (HEPACAM family member 2): (cell type enhanced, 340.4 nCPM)
- HES6 (hes family bHLH transcription factor 6): (cell type enhanced, 355.6 nCPM)
- IGF1 (insulin like growth factor 1): (cell type enhanced, 701.1 nCPM)
- ITIH5 (inter-alpha-trypsin inhibitor heavy chain 5): (cell type enhanced, 318.8 nCPM)
- ITPR2 (inositol 1,4,5-trisphosphate receptor type 2): (cell type enhanced, 3810.7 nCPM)
- ITPRID2 (ITPR interacting domain containing 2): (cell type enhanced, 425.6 nCPM)
- ITPRIPL2 (ITPRIP like 2): (cell type enhanced, 1.4 nCPM)
- KCNH1 (potassium voltage-gated channel subfamily H member 1): (cell type enriched, 609.6 nCPM)
- KCNMA1 (potassium calcium-activated channel subfamily M alpha 1): (cell type enhanced, 1694.7 nCPM)
- KRTAP5-11 (keratin associated protein 5-11): (cell type enhanced, 2.5 nCPM)
- LHFPL7 (LHFPL tetraspan subfamily member 7): (cell type enhanced, 16.3 nCPM)
- LRGUK (leucine rich repeats and guanylate kinase domain containing): (cell type enhanced, 156.0 nCPM)
- LY6L (lymphocyte antigen 6 family member L): (cell type enriched, 10.2 nCPM)
- LZTS3 (leucine zipper tumor suppressor family member 3): (cell type enhanced, 52.1 nCPM)
- MAB21L3 (mab-21 like 3): (cell type enhanced, 120.1 nCPM)
- MEX3A (mex-3 RNA binding family member A): (cell type enhanced, 30.5 nCPM)
- MFSD6L (major facilitator superfamily domain containing 6 like): (group enriched, 61.0 nCPM)
- MINDY4B (MINDY family member 4B): (cell type enhanced, 2.5 nCPM)
- MTUS2 (microtubule associated scaffold protein 2): (cell type enhanced, 524.4 nCPM)
- MUC16 (mucin 16, cell surface associated): (cell type enhanced, 746.2 nCPM)
- MUC20 (mucin 20, cell surface associated): (cell type enhanced, 15.2 nCPM)
- MYMX (myomixer, myoblast fusion factor): (cell type enhanced, 5.1 nCPM)
- NCALD (neurocalcin delta): (cell type enhanced, 902.9 nCPM)
- NCKAP5 (NCK associated protein 5): (cell type enhanced, 1915.5 nCPM)
- NGFR (nerve growth factor receptor): (cell type enhanced, 167.2 nCPM)
- NKX2-3 (NK2 homeobox 3): (cell type enhanced, 25.3 nCPM)
- NKX2-8 (NK2 homeobox 8): (cell type enhanced, 10.2 nCPM)
- NXPH2 (neurexophilin 2): (cell type enhanced, 76.2 nCPM)
- OLFM3 (olfactomedin 3): (cell type enhanced, 121.9 nCPM)
- OVOL3 (ovo like zinc finger 3): (cell type enhanced, 5.1 nCPM)
- PACRG (parkin coregulated): (cell type enhanced, 825.5 nCPM)
- PDE1C (phosphodiesterase 1C): (cell type enhanced, 2228.9 nCPM)
- PHLDB2 (pleckstrin homology like domain family B member 2): (cell type enhanced, 693.4 nCPM)
- PKP2 (plakophilin 2): (cell type enhanced, 618.5 nCPM)
- PLEKHS1 (pleckstrin homology domain containing S1): (cell type enhanced, 145.8 nCPM)
- POSTN (periostin): (cell type enhanced, 734.1 nCPM)
- POU5F1B (POU class 5 homeobox 1B): (cell type enhanced, 2.5 nCPM)
- PPM1L (protein phosphatase, Mg2+/Mn2+ dependent 1L): (cell type enhanced, 1276.0 nCPM)
- RAG1 (recombination activating 1): (cell type enhanced, 38.0 nCPM)
- RARRES2 (retinoic acid receptor responder 2): (cell type enhanced, 1360.3 nCPM)
- RCAN2 (regulator of calcineurin 2): (cell type enhanced, 883.0 nCPM)
- RERG (RAS like estrogen regulated growth inhibitor): (cell type enhanced, 493.3 nCPM)
- RET (ret proto-oncogene): (cell type enhanced, 86.4 nCPM)
- RUNX2 (RUNX family transcription factor 2): (cell type enhanced, 723.4 nCPM)
- SCNN1A (sodium channel epithelial 1 subunit alpha): (cell type enhanced, 441.9 nCPM)
- SCNN1B (sodium channel epithelial 1 subunit beta): (cell type enhanced, 718.8 nCPM)
- SCNN1G (sodium channel epithelial 1 subunit gamma): (cell type enhanced, 142.2 nCPM)
- SEC11C (SEC11 homolog C, signal peptidase complex subunit): (cell type enhanced, 807.7 nCPM)
- SEMA3C (semaphorin 3C): (cell type enhanced, 1008.4 nCPM)
- SHISA2 (shisa family member 2): (cell type enhanced, 58.4 nCPM)
- SIX2 (SIX homeobox 2): (cell type enhanced, 17.8 nCPM)
- SLC4A11 (solute carrier family 4 member 11): (cell type enhanced, 262.4 nCPM)
- SLC9A2 (solute carrier family 9 member A2): (cell type enhanced, 112.2 nCPM)
- SNTB1 (syntrophin beta 1): (cell type enhanced, 918.1 nCPM)
- SP9 (Sp9 transcription factor): (cell type enhanced, 5.1 nCPM)
- SRARP (steroid receptor associated and regulated protein): (group enriched, 63.5 nCPM)
- STAP1 (signal transducing adaptor family member 1): (cell type enhanced, 1206.5 nCPM)
- STK39 (serine/threonine kinase 39): (cell type enhanced, 1567.3 nCPM)
- TFCP2L1 (transcription factor CP2 like 1): (cell type enhanced, 1876.4 nCPM)
- TLX1 (T cell leukemia homeobox 1): (cell type enhanced, 5.8 nCPM)
- TMEM61 (transmembrane protein 61): (cell type enriched, 355.6 nCPM)
- TMPRSS11E (transmembrane serine protease 11E): (group enriched, 330.8 nCPM)
- TMPRSS13 (transmembrane serine protease 13): (cell type enhanced, 44.5 nCPM)
- TMPRSS3 (transmembrane serine protease 3): (cell type enhanced, 36.9 nCPM)
- TMTC3 (transmembrane O-mannosyltransferase targeting cadherins 3): (cell type enhanced, 170.2 nCPM)
- VTCN1 (V-set domain containing T cell activation inhibitor 1): (cell type enhanced, 85.4 nCPM)
- WDR72 (WD repeat domain 72): (cell type enhanced, 377.8 nCPM)
- XKR4 (XK related 4): (group enriched, 297.2 nCPM)
- ZNF286A (zinc finger protein 286A): (cell type enhanced, 2.5 nCPM)
- ZNF653 (zinc finger protein 653): (cell type enhanced, 2.5 nCPM)
